Organism: Homo sapiens
Source: Enrichr library Rummagene transcription factors
Set type: gene sets mined from supplementary tables of open-access papers
Resource: https://rummagene.com/

Genes (10):
CHD1, CSRNP1, EMP1, FOS, HNRNPK, NUP98, PFKFB3, RPL7L1, SPRY2, SRSF7

Set: PMC10363146-41598 2023 38681 MOESM1 ESM.pdf-1-CSRNP1 CSRNP1
Study: PMC10363146
